GO term: establishment or maintenance of cell polarity
Species: Xenopus laevis
Database: Gene Ontology annotations
Description: Any cellular process that results in the specification, formation or maintenance of anisotropic intracellular organization or cell growth patterns.
Identifier: GO:0007163
Parent terms: is a cellular process
Child terms with annotated genes: establishment of cell polarity (23); establishment or maintenance of cytoskeleton polarity (2); establishment or maintenance of neuroblast polarity (1); establishment or maintenance of bipolar cell polarity (1); establishment or maintenance of monopolar cell polarity (1)
Aspect: biological process
Evidence codes: IEA electronic annotation; IMP mutant phenotype

Genes annotated directly (1):
- dvl2.L (dishevelled segment polarity protein 2 L homeolog): acts upstream of or within, IMP PMID:10811222

Genes annotated directly: acts upstream of or within, IEA (4):
- dchs1.S (dachsous cadherin-related 1 S homeolog)
- fat4.L (FAT atypical cadherin 4 L homeolog)
- pard3.L (par-3 family cell polarity regulator L homeolog)
- pard3.S (par-3 family cell polarity regulator S homeolog)

Further genes annotated to more specific terms (25):
frmd4b.S arl11l.S arl5c.L fbf1.L clasp1.L pafah1b1.L clasp1.S arf11l.L arl14.L arl14.S sfrp5.L spdl1.L arl11l.2.L dctn1.L ckap5.L fgf13.L frmd4a.L spdl1.S ephb1.S stk11.L ckap5.S pafah1b1.S frmd4b.L stk11.S arl11l.L
